# hsa-miR-28-5p

Organism: Homo sapiens
Source: Harmonizome dataset TargetScan Predicted Nonconserved microRNA Targets
Set type: microRNA
Association: target gene-microRNA associations predicted using nonconserved miRNA seed sequences
Measurement: association by computational motif search

Genes (357):
ASB5, MYCBP, TRIM23, BAG1, RPTN, ATRNL1, TMEM170A, KCNJ1, OSBPL3, SPARC, RLIG1, ATP6V1A, GSTT2, CNEP1R1, VPS13A, GSTT2B, CEP162, PREPL, TNS4, NPY2R, ARL17A, CHRM2, JMJD6, PATE4, FGF23,
LOC100505478, AGTR2, MAP3K13, SWT1, FOXO1, SKAP2, S1PR1, AP5M1, EPB41L4A, EIF2B3, PAQR4, PAFAH1B2, HYCC1, FKTN, ASPA, SIRT3, FRA10AC1, MRE11, PTGER3, ARHGAP44, SKA1, B3GNT9, CSKMT, CPSF2, LSMEM1,
UPB1, CD3G, ATAD2B, SCARB2, CTNNBIP1, LINC02913, IKBKB, DDX21, GLRX, SLC24A1, SLC22A3, CD34, DHRS7B, CENPF, HOXB9, ZNF569, TWIST2, TMPRSS11D, SIK2, BEND4, ADGRG3, SLC2A6, F2RL2, SPATA8, DORIP1,
PAFAH2, ITSN1, LOC100129636, CWF19L1, SNUPN, BAZ1B, LBH, TBCB, CCDC71L, OSBPL9, FAM107A, WNK3, H3-3B, DUOX2, GCNT3, EXTL3, GLYAT, GPR107, WNT5B, ARHGAP42, CLYBL, ITGA10, SMG7, SEMA4B, RAX,
HHAT, RUFY3, CD276, KIAA0825, EPM2AIP1, ARMC5, LRRK2, GRIA4, FCAMR, XAF1, GIT2, EFR3B, ECE2, CBFB, ESYT1, MORF4L1, ZSCAN29, LOXL2, MRM2, PPP6C, SLC4A11, RHBDD3, SEMA4F, SEMA4G, PPFIA1,
ODR4, ESCO2, LCE3D, HGSNAT, BHLHE40, TRUB1, HOXA1, RGL1, ALG2, HACE1, ABCA5, SPAG1, SRSF11, ZC3HAV1L, UNK, TMED7, KRTAP2-3, RSL24D1, DAP, LNPK, MAD2L1, DNAJB14, INPP5D, NELL1, CCDC198,
USP9Y, HAPSTR1, MORF4L2, KDM8, SSX2IP, CCR1, DYNC1LI2, ERICH1, PPFIA4, GMPPA, FNDC7, VAT1L, KPNB1, SMIM19, ZBED1, FBXO45, NSG1, AP2B1, ALKBH4, PAPPA, MAPK1, SACM1L, TMCO1, TRAPPC3L, NT5C3A,
ZIK1, ARHGEF38, ZNF22, TMEM268, TMA16, NCAN, RNF41, CDSN, PAK2, TUBB4A, GFOD1, PPM1F, OLA1, CROT, CHD7, GPBAR1, PPP1R14D, PSG2, ZKSCAN7, EBLN2, PIEZO2, POTEA, FSHB, BBS10, SAMD8,
OR51I1, AGPAT3, B3GNT3, LRRC25, VEZF1, HOXD8, TEX14, CAPRIN1, IQGAP1, EPB41L1, HADHB, PRCC, CD33, CD38, FMNL3, NR1H4, MS4A1, MED24, ANKRD37, OR11A1, RUNDC1, MED12L, SNAP25, PRKN, WSB2,
YPEL3, RBMXL2, PIK3IP1, C1RL, IER3IP1, PHF21A, SRPX2, KLF17, MPIG6B, SLF1, NUP98, SLCO1C1, DDX4, KRT2, MEOX2, ODF2L, SSC4D, OAS2, HCRTR1, FAM9A, RRH, CASP2, FCRL3, ZNF484, LMBR1,
METTL21A, TPMT, NT5E, KRT82, DFFB, SNAP23, FLJ45513, DHX16, FAM9B, KIAA1549L, ZNF436, CPPED1, LRBA, CNPY4, RAP1A, JAGN1, TANGO2, B3GALT4, AMPH, CDPF1, SYCE2, CEACAM7, CASTOR3P, MSANTD2, CD1A,
MIEN1, CDC14A, OLFML3, PITX2, MYOC, FEV, PBK, SESN1, KDM3B, TMPRSS4, DOCK4, FASLG, TTC17, FIBIN, PDK4, NAXD, PDCD1LG2, ST7, EDEM1, SLC35C1, RIPPLY3, RNF186, COPG2, DNM3, VEZT,
TRIM14, BTLA, PDLIM4, VXN, C19orf25, MPL, TNFSF12, MYEF2, BEGAIN, HCAR1, TRIM26, PTPRR, MPZL2, PTGDR2, CDC73, SLC17A9, TFRC, PTPRB, KAT6A, RNASE3, NEU3, TIMELESS, RNASE2, RAPGEFL1, BET1,
POLR2F, NXT2, MYO16, SF3B4, C10orf71, TAGLN2, GDF11, URGCP, GRIK3, SMG1, ZNF665, METTL8, AHNAK, KBTBD11, TMPRSS3, SLC38A10, CSF3, GNG12, ADGRF5, SRRD, UBE3C, SLC6A2, YWHAH, CACNA1C, REXO2,
AOPEP, GSTCD, MED29, ZNF35, CLEC2B, BBS1, HNRNPDL

Link: http://www.targetscan.org/cgi-bin/targetscan/vert_70/targetscan.cgi?mirg=hsa-miR-28-5p
